GO term: RNA polymerase II promoter clearance
Species: Sus scrofa
Database: Gene Ontology annotations
Description: A process that mediates the transition from the initiation to the elongation phases of transcription by RNA polymerase II, generally including a conformational change from the initiation conformation to the elongation conformation. Promoter clearance often involves breaking contact with transcription factors involved only in the initiation phase and making contacts with elongation specific factors.
Identifier: GO:0001111
Synonyms: promoter clearance from RNA polymerase II promoter; promoter escape from RNA polymerase II promoter; promoter-paused RNA polymerase II release
Parent terms: is a promoter clearance during DNA-templated transcription; part of transcription by RNA polymerase II
Aspect: biological process
Evidence codes: IEA electronic annotation; ISS sequence or structural similarity

Genes annotated directly (1):
- PPP1R10 (protein phosphatase 1 regulatory subunit 10): involved in, ISS; IEA

Genes annotated directly: involved in, IEA (5):
- SUB1 (SUB1 regulator of transcription)
- WDR82 (WD repeat domain 82)
- RPRD1A (regulation of nuclear pre-mRNA domain containing 1A)
- RPRD1B (regulation of nuclear pre-mRNA domain containing 1B)
- TOX4 (TOX high mobility group box family member 4)
